Organism: Rattus norvegicus
Source: Gene Ontology annotations
Aspect: biological process
Evidence codes: IDA direct assay; ISO sequence orthology

Genes annotated directly (3):
- Peli1 (pellino E3 ubiquitin protein ligase 1): acts upstream of or within, ISO
- Pmaip1 (phorbol-12-myristate-13-acetate-induced protein 1): involved in, ISO
- Tlr3 (toll-like receptor 3): involved in, IDA PMID:16973131

Further genes annotated to more specific terms (52):
Camp, Card9, Cgas, Ciita, Ddx1, Ddx21, Dhx36, Dhx9, Eif2ak2, Gria1, Grin2a, Grin2b, Hcfc2, Ifih1, Ifna1, Ifna4, Ifna4l1, Ifna5, Ifnb1, Ifne, Ifnk, Irak3, Irf1, Irf3, Kcnj8,
LOC120103158, LOC120103159, Mapk1, Mapk3, Mavs, Mul1, Nfkb1, Nfkbia, Nod2, Oas1a, Oas3, P2rx7, Pde12, Pqbp1, Rftn1, Rftn2, Rig1, Riok3, Ripk2, Slc22a4, Slc3a2, Stat1, Stat4, Sting1, Ticam1,
Zc3hav1, Zcchc3

GO term: response to dsRNA
Any process that results in a change in state or activity of a cell or an organism (in terms of movement, secretion, enzyme production, gene expression, etc.) as a result of a double-stranded RNA stimulus.
Identifier: GO:0043331
Synonyms: response to double-stranded RNA
Parent terms: is a response to nitrogen compound
Child terms with annotated genes: response to exogenous dsRNA (46); cellular response to dsRNA (25)
